SERTAD2 (SERTA domain containing 2)
Homo sapiens, RegNetwork

Targets (4):
CREBBP, E2F1, TFDP1, TRIM28
